# dentate gyrus mossy fiber

Organism: Bos taurus
Source: Gene Ontology annotations
Aspect: cellular component
Evidence codes: IEA electronic annotation

Hippocampal mossy fiber produced by dentate gyrus granule cells.

Genes annotated directly (1):
- MAPK8IP1 (mitogen-activated protein kinase 8 interacting protein 1): located in, IEA

Identifier: GO:0044302
Synonyms: dentate gyrus mossy fibre
Parent terms: is a hippocampal mossy fiber
